PMC10235775-Table 1.xlsx-up-SYMBOL
Homo sapiens, Enrichr library Rummagene signatures

Study: PMC10235775
Set type: gene sets mined from supplementary tables of open-access papers
Resource: https://rummagene.com/

Labelled up (1525):
NME1, FRMD6, GANC, NHERF1, VCPKMT, DSCC1, THOP1, TUSC3, METTL15P1, KDM7A, PCGF3, H4C5, CHRNA3, RAB22A, CHD3, ZNF827, CAB39L, NDUFB9, DGCR8, FARSB, HSD17B4, ERI3, LSG1, MAFF, MAP3K2,
H4C1, PCMTD1, INSIG2, TAF1D, PSME3IP1, INSIG1, CMC2, PTGR3, GOLPH3, RSL1D1, NPEPPS, ABCD3, DPH3, CPSF2, KIF20A, NPHP4, RPL24, RPL22L1, TIMMDC1, LMNB1, COXFA4, PDE12, RPL14, RPL18, ERICH5,
ZC3H15, KIRREL1, TUBA1A, ZNF575, PFDN1, MAPRE1, PHACTR4, DNAAF2, BUD31, TMEM44, COCH, CRYZL1, STX16, GID8, SERINC5, ASTE1, TRAPPC8, TMED4, TSC1, NDUFS3, CAPN1, UQCRHL, FAM32A, RAB23, EIF1AY,
RPS15A, ZNF420, FGGY, GPHRB, PAQR3, BRD8, H4C12, EIF1AX, RPF1, LIN54, RPS10, PIGH, RHPN1, GPR180, PSAP, POLE3, ACAP2, PFN2, TAF5L, BCHE, SLC35F6, EDC3, SLC16A1, HK1, HMGN5,
BLTP1, TMEM237, KIAA1143, TOGARAM1, KLHDC10, TMEM160, SLC25A3, DCTN1, TET1, TLCD2, RPL23, CSNK2A2, NCKAP5L, LIN52, SCAF11, NIT2, PBX4, MT-ND6, KDM4F, CHEK1, TRMT10B, SMARCA1, WAPL, ZNF728, H4C6,
BATF3, LSS, CCDC25, TXNDC16, ATP1B3, VHL, NOC3L, MYNN, LCP1, H4C16, HSD17B12, GRAP2, MBNL1, TMCC2, KIF2C, GARIN1A, IPO5, TACC3, RALGPS1, PDE8B, POFUT4, NXPE3, STX17, CEP164, GLO1,
MT-ND4L, TOMM22, ZCCHC10, MAN1A2, P3H1, TKT, GARNL3, SLFN5, CLSPN, RPL21, RAD54L2, ATP5F1B, ARL6IP6, CCDC152, THADA, RPN1, STX5, ADIPOR1, RAB9A, ESD, SEC24A, ZNF716, MIER3, NRN1, FBXO32,
FSTL1, UQCRFS1, GTF2H2, TXNIP, TMEM106B, RABEP1, TPR, NNT, NOL7, RAD51AP1, BET1L, STT3B, USP25, POC5, WDR82, NOS3, SCRN3, CKAP5, ZNF326, DERL1, NABP2, ACAT2, CLPB, ABHD17A, PER2,
CHMP5, RPS3, FARS2, ABCB7, CD3D, REEP6, TCF7L2, CHD7, NFIC, PGP, RCBTB1, PCM1, TCOF1, ABHD2, UGDH, EEF1E1, PELP1, MAGOH, PGBD5, UBE2B, TPT1, PRP4K, MRPL28, H2AX, TERF2,
MTERF1, RASA4B, ZDHHC17, IWS1, NCOR2, TRAT1, EML2, MEGF9, RPS6KA2, CLASP2, YRDC, NOA1, DMAC1, RUNX3, MTRR, MAP7D3, CEP78, MAPT, FRA10AC1, SYDE2, SEC22A, EPM2AIP1, TBC1D4, CD46, AKAP11,
ZBTB44, DNAJC16, RICTOR, HMGB2, ASS1, UPF1, RBPJ, PIGQ, ANAPC16, SCYL2, H4C14, GON7, NVL, TBC1D32, PSTK, KLHDC9, CCDC82, IFT46, CARNMT1, BTBD9, ACACA, GEMIN4, CCT3, GNL2, IGSF3,
FABP5P3, KIRREL2, SLC25A10, ACADM, RABL2B, THYN1, PIP5K1C, ECH1, PLEKHM2, BLM, RPL29, RNF130, FOXJ3, ATG16L2, SCARB2, KAZN, AVEN, NOAZFP, DNMT3A, EME2, EPOP, GMCL1, ABCF2-H2BK1, CMPK1, NXN,
TMA16, NQO2, RTRAF, BATF, MORF4L2, FAIM, NFIL3, RTN4, ERCC2, ARFIP2, NELFA, VPS13A, GPHN, QKI, RPL7, TIGD2, DHX37, RAI14, CDC25A, NOTCH3, HNRNPDL, PTTG1IP, NDN, ALG11, MT-ATP8,
ZNF770, PPP1R3B, TAOK3, AHI1, HMGA1, MRPL33, MAP4K2, TPM1, CRLF3, FAM120C, GLTP, OSGEP, CIPC, RFT1, TMPO, MRPL49, XRN1, RILPL2, SUOX, CBFA2T2, CSTPP1, AHSA1, IMP4, ACTR3B, ALKBH7,
SLC39A10, CSNK2A1, TSKU, H1-3, DAB2, DUS4L, GSK3B, TARS3, CLTC, TTF2, SNTA1, PIK3R1, RIC1, BEND3, HSDL2, KRT10, ALDH6A1, GBE1, SEPTIN2, SLC25A34, IPO9, RABGGTB, RAET1L, SLC30A5, MKRN4P,
SRP14, PLA2G15, GTPBP8, DPP3, TMEM245, SCO1, TNRC6C, GPC2, HSPBAP1, AGO2, RPL38, ATP5ME, PREX2, FNBP1, PABIR1, PSME2, CDK5RAP1, SLF1, LOXL1, PSME3, RPL36, NDUFS5, HNRNPK, DRG1, H1-2,
DCLRE1A, PSMD14, USP10, CALM2, IQCC, ZDHHC14, CENPU, SREK1IP1, PUM3, UACA, ANKZF1, GAPVD1, TMEM214, TRAPPC13, CITED2, SMAGP, ZBED3, KCNN2, EXOC1, ZNF117, THUMPD3, KAT7, TSEN34, YWHAQ, CEP97,
ATOSA, CERKL, ZNF329, OSTM1, LRRC34, MYB, MRPL36, RPS5, RBM22, RHOBTB1, COMMD7, FOXO3, CWC25, SMYD3, DCAF4L2, WDR5, GMPS, GDE1, HMBS, RNF7, ADK, TTK, MBOAT2, MAGEH1, WDR53,
SFXN1, H4C2, NKX2-1, CEP95, ITGB1BP1, PHRF1, TFG, MCRS1, ZNF708, CALCOCO2, RGS2, PRRC1, GTF2E2, MTMR14, SORL1, QRICH1, NDC80, KDM1B, MGAT5, LMLN, ZSCAN2, RPSA2, IREB2, TMCO1, DEDD2,
SEC24B, PLCE1, WBP1L, TMEM135, EIF5A, ILRUN, PDCD7, MAST1, CAPNS1, CREB3L2, SERTAD1, ATM, FAM185A, CSNK1A1, ARFGAP3, COX7B, NUTF2, ZHX3, UBE2NL, TIMM22, LAPTM4B, IGF2BP2, ZC3H13, GALNT1, MTMR4,
SLC12A7, MYL6, MLYCD, GALNT7, TBK1, TPRA1, UBE2K, RALA, DGCR6, SMURF2, UQCRFS1P1, KLHL22, PTPDC1, CSTF1, VTA1, MZT2B, MED12L, DPH5, GOSR2, MED21, BBS2, HSP90AA1, CCDC174, PPCS, TMEM33,
UBL7, UBE2Z, DISP1, RAB3GAP1, WDR76, ADSL, ING4, SFXN2, VPS13C, PTCD1, SIK2, FXN, ZC3H14, SPECC1, AGPAT4, MKRN1, CS, DHX33, DNAJC15, APH1B, PSMA7, HPCAL1, EIF4A2, TRAPPC12, FASTKD2,
NUDT15, TGFBR2, XKR8, DGUOK, MPHOSPH8, NIBAN2, PPM1G, DAG1, CASP2, ACAP1, ZZZ3, HSD17B10, SLC25A46, ZNF418, CELF1, EP300, UTP6, ANGEL2, NCAPG, CHAC1, KIF20B, PRDM13, MUL1, GTF3A, KMT2E,
HNRNPU, RCL1, YJU2, AKR1A1, ANP32B, FOXO1, CCNG2, TENT4A, CREG1, SSR1, SLC19A1, PSME1, DNAJB14, ADAR, VCPIP1, CLP1, CBX5, EYA3, MDFIC, STAMBP, UBE2N, SLC39A11, CCDC142, PCF11, PRKCQ,
NIPA1, NUP214, ABHD6, MOCS1, ATXN1, H4C4, CTDSP2, UIMC1, FAM110A, MCOLN1, DDX59, GPATCH2, CARD19, THAP12, FANCI, MBTPS1, CISH, CCDC120, PXDC1, TPD52, CDKAL1, MRTFA, AGO3, CRYZ, RASA1,
SEPTIN6, EML4, ABCD4, MED31, YTHDC1, SAFB, ZMAT2, SLC25A14, CLUH, EOMES, RPAP3, CHID1, RPL13A, CCSAP, SNX24, STMN1, DNAJC1, TBL2, MAN1C1, DUSP2, ORAI2, ZNF726, WBP2, ATP6V1F, STX2,
PIKFYVE, VPS26A, TPT1P8, SMC4, ARF1, TATDN2, MED23, GGPS1, FAABTP, KDM2A, NUDCD2, PMAIP1, CDC42, MT-ND2, FAM219B, RPL11, COX7C, DMAC2L, DRAP1, TRAF4, KDM4D, TASP1, GRB10, SENP8, NR2F1,
IFNAR1, ERGIC1, EIF5A2, ZBTB35, PSMD10, XPA, GLMN, AP3D1, ITPRID2, ESPL1, LAPTM4A, BRPF1, GIMAP1, PAIP2B, PIGP, EXOC4, ILF2, UCHL3, CHPF, EMP1, ZRANB2, FASN, AARS1, PHF3, PPP2R1B,
KDM4E, HP1BP3, ADGRA3, CARD11, PRKACA, MACO1, HMGA2, APOL1, PALD1, NPRL3, CIAO1, RRAGD, RPL26, INTS5, CSRNP2, PNRC2, RADIL, KEAP1, UBE2V2, TMEM230, ETFDH, TCP1, CYFIP1, PGM3, CERS5,
PDAP1, NTAQ1, FN3KRP, NOL8, TP53INP2, UBE2S, RHOA, AAK1, DPP9, RBFOX2, GLIPR2, KYAT3, HK2, ATP13A3, MLXIP, H4C9, BDH1, TFDP3, MTHFS, GPATCH8, PRKCI, NECTIN3, TMSB4X, PRKAA2, SIN3B,
LYSMD3, RRP12, ERG28, PDS5B, CYB5A, CNBP, WDR18, YIF1B, HLCS, COX19, CLOCK, EIF3I, SPG21, SUB1, USB1, RRM2, POLR1B, EHD1, XPO7, RNF167, LGALS8, MRPL48, RPL37A, DDX50, TARBP2,
DPF3, RABL2A, SLC35B1, ZNF493, TMEM143, HIGD2A, TRIP11, CBLB, APOL2, SLC25A17, UQCR10, GUCD1, KBTBD7, AKAP13, HOMER1, B9D1, YWHAG, TMEM161A, SUGP2, SNRPC, MYL12B, LARP4, ATP5PF, CCT4, CDS1,
YEATS2, AHDC1, ASGR1, NCS1, EIF4A1, PARP6, SSR3, PPP1CC, SETD5, ZNF263, NDUFA6, MCM3, DDX24, DOLPP1, UBA52, ZNF718, DDX17, SGO1, GPCPD1, AIMP1, PROS1, MTCH1, PRDX6, MCFD2, CORO2A,
VMA21, TIPARP, ANXA1, CNTROB, DPAGT1, DGCR6L, QSOX2, SHC3, CUL5, DPH3P1, SECISBP2L, LRRIQ3, MDM2, ARRDC3, BPHL, SLA, SDF2L1, DNASE1, HELZ, PPARD, SEC13, CD9, ZDHHC23, CES2, MGST3,
RPL7L1, TLE1, RDH11, EIF5AL1, EMB, BSDC1, NEGR1, SLC41A1, DCAF11, SRSF3, FAM174C, SKIC8, OSBPL8, ZFAND2B, MRPS14, RAET1G, WDR44, ASH1L, THOC2, GALNT2, MZT2A, CDK10, UBE2E3, YIPF5, H4C11,
ARPC2, LAIR1, PIP4K2A, CIP2A, NDRG3, CDCA7, ZC4H2, ARRB2, SNRPE, BPNT1, CHMP4BP1, MAPK9, UXS1, MRPL57, FLT1, NDFIP1, FUOM, MAP2K4, ZDHHC13, WASF2, MORF4L1, H4C3, AKAP8, ABCC2, MEIS2,
USP42, HDDC2, LBR, SLC25A1, CFL1, INA, TMEM8B, LACTB, USO1, NFYC, CINP, SNAPC3, PEX11A, SH2D1A, ENY2, NCKAP1L, TNFAIP3, MAML1, ALKBH4, ERCC6, POP5, ZNF732, VOPP1, PPP1R12A, ROGDI,
ALCAM, GLRX, PSMB2, BCL10, DFFA, LZIC, GMCL2, FAM216A, EIF2S3B, STARD10, TAF8, DOP1B, NEDD8, UBTD2, FADS2, JAZF1, WWOX, MRPS31, CFAP184, HAX1, MSRA, LANCL2, IGF1R, AGTPBP1, RASA4,
RAB10, MPLKIP, RXYLT1, MDK, CHST11, CCDC14, PIK3C2B, MAIP1, SMIM26, WDR77, MARCKSL1, SPRYD3, TMEM63B, MPC2, SUPT20H, CDK1, ZC3H18, ATP5MF, GTF2H2C_2, IQGAP3, B4GALNT4, NDUFA2, ARHGEF6, APEX1, TK1,
MT-CYB, FBXO21, WNT3, CTDSP1, MGAT4B, PSIP1, ZCCHC17, LARGE1, CARS1, DHRS1, GADD45GIP1, HNRNPA3, RAB11FIP1, SPECC1L, GIN1, REV3L, KBTBD2, ACD, CIB1, PABIR2, ZNF672, STIM1, ITGB2, PPM1K, FAM133B,
MFNG, POPDC1, ARL14EP, CLK3, UBE2Q1, GPR137B, LUC7L, INTS7, CFAP36, TNK1, ITPR1, PPDPF, LPIN1, AP2B1, KIFAP3, ZNF490, TRAPPC1, KLHL12, BBX, ACVR1, MLEC, DSG2, CTCF, RNF168, CSNK2A3,
TRIP6, NFRKB, DAZAP1, ARFGAP1, CTDSPL2, RETREG1, GLE1, KDM5C, CCNL1, TNPO3, ST3GAL1, CLPTM1L, TALDO1, IFT80, CHCHD4, COX6B1, BUD13, IVNS1ABP, RIOK1, ERP29, PAPSS1, MTREX, GTF2H2C, IRX5, PSMD6,
EIF2AK4, TATDN3, FAM133A, POLD2, RFC4, RSF1, FAM217B, SNRNP25, CKS1B, EXTL3, PDP1, RSAD1, HIGD2B, CWC22, MBLAC2, USP27X, RAET1E, IQCB1, USP47, MARCHF2, SNX6, IMMP1L, HDAC1, CEBPD, CAMKK1,
RINL, FAM168B, RNPS1, CLYBL, PEX3, LYRM2, ZNF600, IGF2BP1, MED27, PI4KB, H2BC5, UBE2T, ACTR1B, SPCS3, VEGFB, ESR2, MPC1, AXIN1, SERPINI1, SOD2, NF1, NAA16, MED12, MRPS7, FYTTD1,
AMBRA1, SSBP3, TCHH, KRABD5, DCAF10, B3GAT1, DDI2, LHPP, BCL7A, SMU1, LIMK2, DCAF13, YDJC, DHX57, CDKN3, METTL15, TOPBP1, DDX27, ARID3A, KPNA1, CD2BP2, PBRM1, ERBIN, PAK1, IP6K2,
SLC27A1, APP, SERTAD2, DARS1, LAIR2, STARD3NL, CDCA8, TRA2B, RABGGTA, RHOT1, SUMO3, ATMIN, MYDGF, JADE3, TIMELESS, CREM, SUPV3L1, MAP7D1, DYM, GCC1, DCAF4L1, NSD1, ACADSB, NSL1, SDCBP,
NAA15, RPLP0, SBF2, PALLD, SGSM2, DNAJC6, SDHAF4, SCAMP2, FOXK1, SFT2D2, ETHE1, ARID4B, SNTB1, AP5B1, VANGL2, POLR2F, RAN, ARHGAP10, MT-ND1, ZNF595, REPS1, ILDR2, LRATD2, USP48, H4C8,
EIF2S2, TRPC5OS, PODXL, OGDH, RNF187, ZNRF1, PEBP1, DIS3, KNTC1, TMBIM4, CNOT2, WASHC4, GPHRA, DNAJC25, RPL34, TSC2, NEK7, CYRIB, HSPH1, LYRM1, FNIP1, DCAF4, OXA1L, RPS8, NDUFB11,
KTI12, POLR2I, CHD1, THRAP3, ABCF3, NMRK1, MAD2L1BP, TRIM8, KCNS3, KLHDC3, KCTD12, SLC35A3, PGAP2, HSP90B2P, GAS2, XTBD1, LRP6, CFDP1, GSTO1, DNAJC24, GSTM3, GPATCH2L, SLC29A1, SEC61G, KAT6B,
DTX1, RNASET2, INAFM2, FAM174B, NOC4L, EEF1AKMT1, ANKH, EIF5, SNAP47, AKTIP, TYRO3, FOXRED2, FBLN2, PLGRKT, TOR1AIP2, MT-CO3, RNF150, CCDC43, WRN, ZDHHC18, QTMAN, UQCC2, MIDEAS, TMX4, ERCC3,
TRIM44, RPSA, LAPTM5, KLHL8, BLTP2, S100PBP, ARFGEF3, PPP2R5E, HERC2, FBXO9, RPS14, GUSB, ZNF277, EIF2S3, UBE2D2, MYL12A, RRP9, GTF2E1, NSG1, UBA2, KMT5A, FERMT3, CHST7, STYX, SESN1,
ZNF367, DNAJC5, EFR3A, STXBP1, ABHD11, TANC1, IFT27, PYGB, NIPAL3, UST, CSTB, MAGED1, ODAD2, STAT3, MAF1, TIRAP, YWHAZ, SENP2, KIF21A, BMP4, MELTF, DLST, DENND4B, H4C15, ATRX,
TNFRSF1A, FAM221A, ADPGK, PANX1, LIN9, UXT, B9D2, FOSL2, INTS2, SLMAP, HAPSTR1, DPH2, CETN2, CYB5B, PHF14, WLS, MON1A, ACOX1, KIF27, H4C13, COBL, EXOSC9, TSHZ1, CERS4, NOTCH1,
ACTN1, PCLAF, AGFG1, ENO1, CWC27, IFT88, POGK, CBL, MOB1B, MPP2, SGO2, CNKSR2, DNAJC25-GNG10, MAPK1IP1L, MAP3K7, GMFG, PDIA5, NDUFB4, CNOT9, MRPL47, KIF14, EFHD2, ATXN10, CHMP4B, PPIP5K2,
GRPEL2, YTHDC2, RANGAP1, ARL1, MARF1, EAF2, UQCRH, NOS1AP, ALDH18A1, NKTR, FBRSL1, SPTY2D1, ZNF182, PMEPA1, SIRT5, TMEM167A, TCERG1, DDX5, CAMK4, CEP55, SNRPD2, HAT1, NUP88, YOD1, ATP8A1,
RBM28, TRAPPC3, MTHFR, CADM1, LPGAT1, CYBRD1, CRCP, NDUFB6, ITPRIPL1, PUS3, PSMB3, FABP5, HERC4, ABCF2, KBTBD8, IQSEC1, POLR2K, TCFL5, TMEM198, DDX10, RAB40C, NDEL1, PCNX4, B4GALT5, KIF1C,
SHMT1, TRIM9, HSP90AA4P, COQ10A, FOXO4, TPRKB, NSMCE1, TNRC6A, FBRS, ACVR2A, PEMT, RAD52, SOAT1, GPR176, MICU1, HSPBP1, GGA2, DDX42, SETD3, PPRC1, DBNL, SHTN1, SLF2, CIAO2B, CMTR1,
CCDC90B, IDH3G, HSP90B1, ARHGAP30, SUCLG1, SLC9D1, HBEGF, TXN, PSMB7, HSPA9, DCTD, CACYBP, NEURL1B, PGAP1, UPF3A, ZNF641, MCMBP, DSTYK, RPLP0P6, HMGN1, TFDP1, HMCES, BTN2A3P, SLC35D1, BEND5,
PUS7, FXR2, TUBD1, SOCS7, KCTD6, ADD3, ITGB1, RPL37AP8, RIPOR1, NDUFB7, RBM11, SRSF5, PTK2, GLB1, PDZD11, BCLAF1, ARFGEF2, HIRIP3, INSR, OAS2, AP2A2, GK5, UNC93B1, BTN2A1, FAM50A,
TANK, EIF3A, RPL26L1, NDUFB5, CHST12, KPNA3, PRKAR1A, ELK4, RRS1, TONSL, HHIP, UCK1, EIF4EBP1, BTN2A2, SSBP2, CRELD2, FAF2, MCUR1, AMPH, PRELID3B, PDSS2, DIS3L, CNOT6, SNRPF, HCCS,
VRK1, AFTPH, ZNF90, SIT1, SLC66A3, KPNA4, ECSIT, NFATC2IP, MPZL3, RIMS3, UCHL5, MTMR2, EIF4ENIF1, ZNF383, LAMTOR2, SOX12, MLLT1, RAB26, CNOT12, SURF4, DNAJB4, ATP6V0A2, PRR36, PCIF1, UBA1
